g-protein activated inward rectifier potassium channel activity
Homo sapiens, Harmonizome dataset GO Molecular Function Annotations

Catalysis of the transmembrane transfer of a potassium ion by an inwardly-rectifying voltage-gated channel, where the inward rectification is due to a voltage-dependent block of the channel pore by a G protein. An inwardly rectifying current-voltage relation is one where at any given driving force the inward flow of K+ ions exceeds the outward flow for the opposite driving force. (Gene Ontology, GO_0015467)

Link: http://amigo.geneontology.org/amigo/term/GO:0015467
Set type: molecular function
Association: gene-molecular function associations from curated gene annotations
Measurement: association by literature curation

Genes (6):
- KCNJ11 (potassium inwardly rectifying channel subfamily J member 11)
- KCNJ3 (potassium inwardly rectifying channel subfamily J member 3)
- KCNJ5 (potassium inwardly rectifying channel subfamily J member 5)
- KCNJ6 (potassium inwardly rectifying channel subfamily J member 6)
- KCNJ8 (potassium inwardly rectifying channel subfamily J member 8)
- KCNJ9 (potassium inwardly rectifying channel subfamily J member 9)
